Gene set: MP_INCREASED_KIDNEY_APOPTOSIS
Species: Mus musculus
Database: MSigDB 2026.2.Mm, Mammalian Phenotype Ontology
Description: increase in the number of cells of the kidney undergoing programmed cell death
Exact source: MP:0011368

Members (45):
- Lin7c (lin-7 homolog C, crumbs cell polarity complex component)
- Itga1 (integrin alpha 1)
- Tnfaip2 (tumor necrosis factor, alpha-induced protein 2)
- Mafb (MAF bZIP transcription factor B)
- Crim1 (cysteine rich transmembrane BMP regulator 1)
- Prkag2 (protein kinase, AMP-activated, gamma 2 non-catalytic subunit)
- Lama5 (laminin, alpha 5)
- Bag6 (BCL2-associated athanogene 6)
- Pkhd1 (polycystic kidney and hepatic disease 1)
- Osr1 (odd-skipped related transcription factor 1)
- Fas (Fas cell surface death receptor)
- Cd59a (CD59a antigen)
- Hells (helicase, lymphoid specific)
- Rrm2b (ribonucleotide reductase M2 B (TP53 inducible))
- Trpv5 (transient receptor potential cation channel, subfamily V, member 5)
- Mocos (molybdenum cofactor sulfurase)
- Fgfrl1 (fibroblast growth factor receptor-like 1)
- Nfat5 (nuclear factor of activated T cells 5)
- Ret (ret proto-oncogene)
- Fen1 (flap structure specific endonuclease 1)
- Lrrk2 (leucine-rich repeat kinase 2)
- Polb (polymerase (DNA directed), beta)
- Dspp (dentin sialophosphoprotein)
- Umod (uromodulin)
- Fat4 (FAT atypical cadherin 4)
- Gstz1 (glutathione transferase zeta 1 (maleylacetoacetate isomerase))
- Bcl2l11 (BCL2 like 11)
- Notch2 (notch 2)
- Alms1 (ALMS1, centrosome and basal body associated)
- Lgr4 (leucine-rich repeat-containing G protein-coupled receptor 4)
- Dcn (decorin)
- Galnt3 (polypeptide N-acetylgalactosaminyltransferase 3)
- C1qa (complement component 1, q subcomponent, alpha polypeptide)
- Pkd2 (polycystin 2, transient receptor potential cation channel)
- Hspa1b (heat shock protein family A (Hsp70) member 1B)
- Pax2 (paired box 2)
- Ccni (cyclin I)
- Fryl (FRY like transcription coactivator)
- Glis2 (GLIS family zinc finger 2)
- Bcl2 (B cell leukemia/lymphoma 2)
- Hmox1 (heme oxygenase 1)
- Pou3f3 (POU domain, class 3, transcription factor 3)
- Nos3 (nitric oxide synthase 3, endothelial cell)
- Tfap2b (transcription factor AP-2 beta)
- Zmym2 (zinc finger, MYM-type 2)
